GO term: UDP-N-acetylglucosamine-dolichyl-phosphate N-acetylglucosaminephosphotransferase activity
Species: Bos taurus
Database: Gene Ontology annotations
Description: Catalysis of the reaction: UDP-N-acetyl-D-glucosamine + dolichyl phosphate = UMP + N-acetyl-D-glucosaminyl-diphosphodolichol.
Identifier: GO:0003975
Synonyms: UDP-N-acetylglucosamine-dolichyl-phosphate N-acetylglucosamine-1-phosphate transferase activity
Parent terms: is a phosphotransferase activity, for other substituted phosphate groups
Aspect: molecular function
Evidence codes: IBA biological aspect of ancestor; IDA direct assay; IEA electronic annotation; ISS sequence or structural similarity

Genes annotated directly (1):
- DPAGT1 (dolichyl-phosphate N-acetylglucosaminephosphotransferase 1): enables, IDA PMID:2846531; IEA; ISS; IBA
